Compounds and their targets, Probes & Drugs
Organism: Homo sapiens

PD120603: FFP (biochemical pActivity 4.35); ALDH1A1 (biochemical pActivity 4.6)
PD231072: FFP (biochemical pActivity 4.35); FBA (biochemical pActivity 5.1)
DCN1-UBC12-IN-4: FFP (biochemical pActivity 4.35); KDM4E (biochemical pActivity 4.5); RORC (biochemical pActivity 5.05)
PD226178: FFP (biochemical pActivity 4.35); TGR (biochemical pActivity 4.85)
PD228515: FFP (biochemical pActivity 4.35); TSHR (biochemical pActivity 4.8); MAPK1 (biochemical pActivity 4.8)
ALTRENOGEST: FFP (biochemical pActivity 4.4)
PD045747: FFP (biochemical pActivity 4.4)
PD050038: FFP (biochemical pActivity 4.4)
WAY-325606: FFP (biochemical pActivity 4.4)
PD220021: FFP (biochemical pActivity 4.4)
PD232909: FFP (biochemical pActivity 4.4)
PD230243: FFP (biochemical pActivity 4.4); FTL (biochemical pActivity 4.4)
PEMIROLAST: FFP (biochemical pActivity 4.4); GPR35 (cellular pActivity 7.02); HRH1 (antagonist)
PD226537: FFP (biochemical pActivity 4.4); KDM4E (biochemical pActivity 4.4)
PD229836: FFP (biochemical pActivity 4.4); KDM4E (biochemical pActivity 5.45); NPSR1 (biochemical pActivity 4.6)
DEHYDROCHOLIC ACID: FFP (biochemical pActivity 4.4); LMNA (biochemical pActivity 6.15)
THYMOL IODIDE: FFP (biochemical pActivity 4.4); LMNA (biochemical pActivity 7.75)
PD231714: FFP (biochemical pActivity 4.4); PTPN11 (biochemical pActivity 5.44); DUSP3 (biochemical pActivity 5.86)
TEMEFOS: FFP (biochemical pActivity 4.4); RORC (biochemical pActivity 4.45)
MTPG: FFP (biochemical pActivity 4.45)
D-arginine: FFP (biochemical pActivity 4.45); KMT2A (biochemical pActivity 4.4); MEN1 (biochemical pActivity 4.4)
PHYTOSPHINGOSINE: FFP (biochemical pActivity 4.5)
WAY-386663: FFP (biochemical pActivity 4.5); FTL (biochemical pActivity 4.3)
(R,вЂ‹S)вЂ‹-вЂ‹Ethambutol: FFP (biochemical pActivity 4.5); LMNA (biochemical pActivity 7.9)
Daiace: FFP (biochemical pActivity 4.55)
FENOVERINE: FFP (biochemical pActivity 4.6)
WAY-314677: FFP (biochemical pActivity 4.6)
MLS1082: FFP (biochemical pActivity 4.6); DRD1 (cellular pActivity 6.7); DRD5 (cellular pActivity 7.54)
WAY-323468: FFP (biochemical pActivity 4.6); MEX-5 (biochemical pActivity 5.86)
PD158440: FFP (biochemical pActivity 4.6); RORC (biochemical pActivity 4.8)
PD230935: FFP (biochemical pActivity 4.65); HSD17B10 (biochemical pActivity 5.4); HTT (biochemical pActivity 4.45)
C2 Phytoceramide (t18:0/2:0): FFP (biochemical pActivity 4.7)
WAY-641978: FFP (biochemical pActivity 4.7); AMPC (biochemical pActivity 4.95); FBA (biochemical pActivity 4.7)
THIOSALICYLIC ACID: FFP (biochemical pActivity 4.7); HDAC8 (biochemical pActivity 4.77); MAPT (biochemical pActivity 4.65)
DICHLOFENTHION: FFP (biochemical pActivity 4.7); TDP1 (biochemical pActivity 4.25)
RUBESCENSIN A: FFP (biochemical pActivity 4.74); HPGD (biochemical pActivity 4.4); RORC (biochemical pActivity 5.48)
FENITROTHION: FFP (biochemical pActivity 4.75)
PD227830: FFP (biochemical pActivity 4.75)
PD228072: FFP (biochemical pActivity 4.75); FBA (biochemical pActivity 4.8)
L-cysteine: FFP (biochemical pActivity 4.75); LMNA (biochemical pActivity 5.55); TDP1 (biochemical pActivity 4.45)
